sarcoplasmic reticulum membrane
Homo sapiens, Harmonizome dataset COMPARTMENTS Curated Protein Localization Evidence Scores

The lipid bilayer surrounding the sarcoplasmic reticulum. (Gene Ontology, GO_0033017)

Set type: cellular component
Association: protein-cellular component associations by integrating evidence from manual literature curation
Measurement: association by literature curation

Genes (24):
- ART1 (ADP-ribosyltransferase 1)
- SRI (sorcin)
- ATP2A2 (ATPase sarcoplasmic/endoplasmic reticulum Ca2+ transporting 2)
- ATP2A1 (ATPase sarcoplasmic/endoplasmic reticulum Ca2+ transporting 1)
- CHERP (calcium homeostasis endoplasmic reticulum protein)
- TMEM38B (transmembrane protein 38B)
- TMEM38A (transmembrane protein 38A)
- DMPK (DM1 protein kinase)
- RYR3 (ryanodine receptor 3)
- RYR1 (ryanodine receptor 1)
- ASPH (aspartate beta-hydroxylase)
- TRDN (triadin)
- CASQ1 (calsequestrin 1)
- CASQ2 (calsequestrin 2)
- RYR2 (ryanodine receptor 2)
- JPH2 (junctophilin 2)
- JPH4 (junctophilin 4)
- JPH1 (junctophilin 1)
- JPH3 (junctophilin 3)
- AKAP6 (A-kinase anchoring protein 6)
- FKBP1B (FKBP prolyl isomerase 1B)
- ITPR2 (inositol 1,4,5-trisphosphate receptor type 2)
- HRC (histidine rich calcium binding protein)
- DHRS7C (dehydrogenase/reductase 7C)
